# male pseudohermaphroditism

Organism: Homo sapiens
Source: Harmonizome dataset HPO Gene-Disease Associations
Set type: phenotype
Association: gene-phenotype associations by mapping disease genes to disease phenotypes
Measurement: association by data aggregation

Hermaphroditism refers to a discrepancy between the morphology of the gonads and that of the external genitalia. In male pseudohermaphroditism, the genotype is male (XY) and the external genitalia are imcompletely virilized, ambiguous, or complete female. If gonads are present, they are testes. (Human Phenotype Ontology, HP_0000037)

Genes (36):
- TMEM67 (transmembrane protein 67)
- WDPCP (WD repeat containing planar cell polarity effector)
- CEP290 (centrosomal protein 290)
- SRD5A2 (steroid 5 alpha-reductase 2)
- RPGRIP1 (RPGR interacting protein 1)
- CC2D2A (coiled-coil and C2 domain containing 2A)
- AR (androgen receptor)
- TCTN2 (tectonic family member 2)
- DMRT2 (doublesex and mab-3 related transcription factor 2)
- LHB (luteinizing hormone subunit beta)
- AMH (anti-Mullerian hormone)
- SOX9 (SRY-box transcription factor 9)
- COX7B (cytochrome c oxidase subunit 7B)
- DHH (desert hedgehog signaling molecule)
- CBX2 (chromobox 2)
- CYB5A (cytochrome b5 type A)
- HSD3B2 (hydroxy-delta-5-steroid dehydrogenase, 3 beta- and steroid delta-isomerase 2)
- HHAT (hedgehog acyltransferase)
- DMRT1 (doublesex and mab-3 related transcription factor 1)
- NR5A1 (nuclear receptor subfamily 5 group A member 1)
- NR0B1 (nuclear receptor subfamily 0 group B member 1)
- MNX1 (motor neuron and pancreas homeobox 1)
- MAP3K1 (mitogen-activated protein kinase kinase kinase 1)
- ATRX (ATRX chromatin remodeler)
- HSD17B3 (hydroxysteroid 17-beta dehydrogenase 3)
- WT1 (WT1 transcription factor)
- TMEM231 (transmembrane protein 231)
- TMEM216 (transmembrane protein 216)
- B9D2 (B9 domain containing 2)
- SRY (sex determining region Y)
- AMHR2 (anti-Mullerian hormone receptor type 2)
- CYP17A1 (cytochrome P450 family 17 subfamily A member 1)
- MKS1 (MKS transition zone complex subunit 1)
- HCCS (holocytochrome c synthase)
- RPGRIP1L (RPGRIP1 like)
- B9D1 (B9 domain containing 1)

Link: http://compbio.charite.de/hpoweb/showterm?id=HP:0000037
